Organism: Aspergillus nidulans FGSC A4
Source: Gene Ontology annotations
Aspect: biological process
Evidence codes: IBA biological aspect of ancestor; IDA direct assay; IEA electronic annotation

Genes annotated directly (1):
- aah1: involved in, IDA PMID:14643670; IBA; IEA

GO term: adenine catabolic process
The chemical reactions and pathways resulting in the breakdown of adenine, 6-aminopurine, one of the 5 main bases found in nucleic acids and a component of numerous important derivatives of its corresponding ribonucleoside, adenosine.
Identifier: GO:0006146
Synonyms: adenine breakdown; adenine catabolism; adenine degradation
Parent terms: is a purine nucleobase catabolic process; is a adenine metabolic process
